Relations of Homo sapiens FBXO42 in curated interaction databases, through Pathway Commons

FBXO42 interacts with ATP1A1 (BioGRID) [PMID 36129980]; ATP2A2 (BioGRID) [PMID 36129980]; ATP5F1A (BioGRID) [PMID 36129980]; CAPRIN1 (BioGRID) [PMID 34644148]; CCDC6 (IntAct/BioGRID) [PMID 28514442, 33961781]; CCT2 (BioGRID) [PMID 36129980]; CCT3 (BioGRID) [PMID 36129980]; CCT4 (BioGRID) [PMID 36129980]; CCT5 (BioGRID) [PMID 36129980]; CCT7 (BioGRID) [PMID 36129980]; CCT8 (BioGRID) [PMID 36129980]; COPS2 (BioGRID) [PMID 36129980]; COPS3 (BioGRID) [PMID 36129980]; COPS4 (BioGRID) [PMID 36129980]; COPS5 (BioGRID) [PMID 36129980]; COPS6 (IntAct/BioGRID) [PMID 21145461, 36129980]; COPS7A (BioGRID) [PMID 36129980]; COPS7B (BioGRID) [PMID 36129980]; COPS8 (BioGRID) [PMID 36129980]; CST1 (IntAct/BioGRID) [PMID 28514442]; CUL1 (IntAct/BioGRID) [PMID 19509332, 21145461, 28514442, 29103612, 31549767, 33961781 and 2 more]; DDB1 (BioGRID) [PMID 36129980]; DDX1 (BioGRID) [PMID 29395067, 36129980]; DDX21 (BioGRID) [PMID 36129980]; DDX39A (BioGRID) [PMID 36129980].
FBXO42 interacts with DHX9 (BioGRID) [PMID 36129980]; DNAJA1 (BioGRID) [PMID 36129980]; DNM2 (IntAct) [PMID 32814053]; ESYT2 (BioGRID) [PMID 36129980]; FBXW2 (BioGRID) [PMID 36129980]; GJA10 (BioGRID) [PMID 33961781]; GSK3A (IntAct/BioGRID) [PMID 28514442, 30824926, 33961781, 36779422]; GSK3B (BioGRID) [PMID 36779422]; HDLBP (BioGRID) [PMID 29395067]; HNRNPL (BioGRID) [PMID 28611215]; ITCH (BioGRID) [PMID 31549767]; KLK6 (IntAct/BioGRID) [PMID 28514442, 33961781]; MAP3K7 (BioGRID) [PMID 31549767]; NDUFV1 (IntAct) [PMID 32814053]; PARP1 (BioGRID) [PMID 36129980]; PPP2R1A (BioGRID) [PMID 36129980]; PPP2R2A (BioGRID) [PMID 36129980]; PPP2R2D (BioGRID) [PMID 36129980]; PPP4C (BioGRID) [PMID 33961781, 36129980]; PPP4R1 (BioGRID) [PMID 33961781]; PRDX4 (BioGRID) [PMID 36129980]; RAB28 (IntAct/BioGRID) [PMID 28514442, 33961781]; RBPJ (IntAct/BioGRID) [PMID 25609649, 26186194, 28514442, 33961781, 36129980]; RBX1 (BioGRID) [PMID 19509332, 33504946, 33961781, 36129980]; RHOB (IntAct) [PMID 19637314].
FBXO42 interacts with ROCK2 (IntAct/BioGRID) [PMID 28514442, 33961781]; RPL10A (BioGRID) [PMID 36129980]; RPL3 (BioGRID) [PMID 36129980]; RPL4 (BioGRID) [PMID 36129980]; RPL6 (BioGRID) [PMID 36129980]; RPL7 (BioGRID) [PMID 36129980]; RPL7A (BioGRID) [PMID 36129980]; RPL8 (BioGRID) [PMID 36129980]; RPS13 (BioGRID) [PMID 36129980]; RPS15A (BioGRID) [PMID 36129980]; RPS3A (BioGRID) [PMID 36129980]; RPS7 (BioGRID) [PMID 36129980]; RPS9 (BioGRID) [PMID 36129980]; SKP1 (IntAct/BioGRID) [PMID 19509332, 27705803, 28514442, 31549767, 33961781, 35813202 and 1 more]; SLC25A11 (BioGRID) [PMID 36129980]; SLC25A3 (BioGRID) [PMID 36129980]; SLC25A4 (BioGRID) [PMID 36129980]; SLC25A6 (BioGRID) [PMID 36129980]; SMURF1 (BioGRID) [PMID 21572392]; STUB1 (BioGRID) [PMID 36129980]; TAB1 (BioGRID) [PMID 31549767]; TAB2 (BioGRID) [PMID 31549767]; TP53 (BioGRID) [PMID 19509332, 21127074]; TPP1 (IntAct) [PMID 32814053]; TTC9C (BioGRID) [PMID 33961781].
FBXO42 interacts with TUFM (BioGRID) [PMID 36129980]; UBA1 (BioGRID) [PMID 36129980]; WFS1 (IntAct) [PMID 32814053].
FBXO42 is in a complex with CUL1 (IntAct) [PMID 14681455, 15520277, 34445249, 36129980]; RBX1 (IntAct) [PMID 14681455, 15520277, 34445249, 36129980]; SKP1 (IntAct) [PMID 14681455, 15520277, 34445249, 36129980].